# PCDH12

Organism: Homo sapiens
Source: Enrichr library BioPlex 2017
Set type: proteins that physically interact with the named protein or belong to its complex
Resource: http://bioplex.hms.harvard.edu/

Genes (17):
RPL23, PCDH17, DCBLD1, TMTC4, CELSR1, PCDHGC3, CELSR2, CLIC3, ALCAM, LTBP1, PTPRS, EFNB1, FCGR1A, CDON, PCDH7, PCDH10, PCDHGA11
